# Prune belly

Organism: Homo sapiens
Source: Human Phenotype Ontology gene annotations

A kind of congenital defect of the anterior abdominal wall in which the intestines are evident through the thin, lax, and protruding abdominal wall in affected infants.

Genes with this phenotype in their diseases (4):
- ALKBH8 (alkB homolog 8, tRNA methyltransferase): intellectual developmental disorder, autosomal recessive 71 (OMIM:618504, 2/7)
- CHRM3 (cholinergic receptor muscarinic 3): prune belly syndrome (OMIM:100100, 2/5)
- MYH11 (myosin heavy chain 11): megacystis-microcolon-intestinal hypoperistalsis syndrome 2 (OMIM:619351, 1/1)
- PIEZO1 (piezo type mechanosensitive ion channel component 1 (Er blood group)): lymphatic malformation 6 (OMIM:616843, 1/10)

Identifier: HP:0004392
Parent terms: is a Abnormal abdominal wall morphology
